NFIC
Homo sapiens, Harmonizome dataset Pathway Commons Protein-Protein Interactions

nuclear factor I/C (CCAAT-binding transcription factor). The protein encoded by this gene belongs to the CTF/NF-I family. These are dimeric DNA-binding proteins, and function as cellular transcription factors and as replication factors for adenovirus DNA replication. Alternatively spliced transcript variants encoding different isoforms have been described for this gene. [provided by RefSeq, Oct 2011] (NCBI Entrez Gene Database, 4782)

Link: http://www.ncbi.nlm.nih.gov/gene/4782
Set type: interacting protein
Association: protein-protein associations from low-throughput or high-throughput protein-protein interaction data
Measurement: association by data aggregation

Genes (618):
ABCF1, ABCF3, ACIN1, ACTB, ACTL6A, ACTR1A, ACTR2, ADNP, AFG2A, AFG2B, AHNAK, ANAPC1, ANLN, ANXA7, AP1B1, AP3B1, APBB1IP, APEX1, API5, AQR, ARAP1, ARCN1, ARF4, ARF5, ARFGEF2,
ARHGEF1, ARHGEF2, ARID1A, ARID2, ATM, ATR, ATRX, AURKA, AURKB, BABAM1, BAZ1A, BCAS2, BCL7C, BCLAF1, BLM, BRCA1, BRD7, BRD8, BRIX1, BTAF1, BUB1, BUB1B, BUB3, BZW1, BZW2,
CABIN1, CAND1, CAPG, CAPZA1, CCNB1, CCNT1, CCT2, CCT3, CCT4, CCT5, CCT6A, CCT7, CCT8, CDC16, CDC23, CDC27, CDC5L, CDC73, CDK1, CDK12, CDK3, CDK9, CDKN2AIP, CHD1L, CHD3,
CHD4, CHD7, CHD8, CHEK1, CHERP, CHRAC1, CKAP5, CLOCK, CLP1, CNOT1, COPA, COPB1, COPB2, COPG1, COPG2, COPS3, COPS5, COPS6, CPNE3, CPSF1, CPSF2, CPSF3, CPSF4, CPSF7, CRCP,
CREBBP, CSE1L, CSK, CSTF3, CTBP1, CTCF, CTNNA1, CTTN, CUL1, DCTN1, DCTN2, DDX1, DDX17, DDX19A, DDX19B, DDX21, DDX23, DDX39A, DDX39B, DDX3X, DDX41, DDX42, DDX46, DDX5, DEPDC7,
DHX15, DHX8, DHX9, DIAPH1, DIAPH3, DIDO1, DMAP1, DNAJA1, DNAJC13, DNM1L, DNM2, DNTTIP1, DOCK1, DOCK2, DPF2, DRG1, DSP, DYNC1H1, DYNC1LI2, EBNA1BP2, EEF1A1, EEFSEC, EFTUD2, EHD1, EHD4,
EHMT1, EHMT2, EIF2S1, EIF2S2, EIF2S3, EIF3E, EIF3G, EIF3H, EIF3I, EIF3L, EIF4A1, EIF4A3, EIF4G2, EIF5B, ELAVL1, ENAH, EPPK1, EPS8L2, ESRRA, ETF1, ETV6, EXOC1, EXOC2, EXOC3, EXOC4,
EXOC5, EXOC7, EXOSC10, EXOSC6, FANCI, FASN, FEN1, FERMT1, FHOD1, FIP1L1, FUBP1, FUS, FYTTD1, G3BP2, GATAD2A, GATAD2B, GCN1, GEMIN4, GLRX, GNA14, GSDME, GSPT1, GTF2I, GTF3C1, GTF3C2,
GTF3C3, GTF3C4, GTPBP4, GULP1, HBS1L, HDAC1, HDAC2, HDLBP, HELLS, HIP1R, HIRA, HLTF, HMGB1, HMGB2, HMGB3, HNRNPA0, HNRNPA1, HNRNPA2B1, HNRNPA3, HNRNPAB, HNRNPC, HNRNPD, HNRNPF, HNRNPH1, HNRNPK,
HNRNPM, HNRNPR, HNRNPU, HPF1, HSP90AA1, HSP90AB1, HSP90B1, HSPA12A, HSPA5, HSPA8, HSPB1, HSPD1, HTATSF1, IK, ILF2, ILF3, ILK, INO80E, INTS1, INTS12, INTS13, INTS3, IPO5, IPO9, IQGAP1,
KDM1A, KHDRBS1, KIF11, KIF21A, KIF27, KIF2C, KIF4A, KIFBP, KMT2D, KPNA1, KPNA2, KPNB1, KTI12, LDLRAP1, LIMS1, LLPH, LMNA, LRRC40, LRRC47, LRWD1, LUC7L2, MAD1L1, MAGED2, MAP2K2, MAP2K3,
MAP2K7, MATR3, MBD2, MBD3, MDC1, MDM2, MDN1, MED4, METTL13, MIDEAS, MLH1, MLKL, MORF4L1, MORF4L2, MRE11, MSH2, MSH6, MTA2, MTA3, MTCL3, MVP, MYH9, MYO15B, NACC1, NAV3,
NBN, NCAPD2, NCAPG, NCAPH, NCOR1, NCOR2, NDC80, NELFB, NELFCD, NFATC2, NFIA, NFIB, NGEF, NIBAN2, NIPBL, NOLC1, NONO, NR2C2, NR2F1, NR2F2, NR2F6, NSF, NSUN5, NUCLEOLIN, NUDC,
NUF2, NUP153, NUP155, NUP37, OLA1, ORC2, ORC3, OXSR1, PABPC1, PABPN1, PAK1, PAK4, PARP2, PARP4, PARVA, PARVB, PAXIP1, PBRM1, PCBP2, PCF11, PCNA, PDCD6IP, PDLIM7, PELP1, PFKM,
PFKP, PHGDH, PICALM, PIK3R4, PKM, PKN2, PKNOX1, PKP3, PLEC, PLK1, PLRG1, PNN, POGZ, POLD1, POLE, POLE2, POLR1C, POLR1D, POLR2A, POLR2E, POLR2F, POLR2H, POLR2K, POLR2L, POLR3A,
POLR3B, POLR3C, POLR3D, POLR3E, POLR3F, POLR3G, POLR3GL, POLR3H, POLR3K, PPP1CA, PPP2R1A, PPP2R1B, PPP6R3, PRDM16, PRKAG1, PRKDC, PRPF19, PRPF40A, PRPF6, PRPF8, PSMC1, PSMC2, PSMC3, PSMC4, PSMC5,
PSMC6, PSMD1, PSMD11, PSMD12, PSMD13, PSMD2, PSMD3, PTBP1, PUF60, PUM2, PURA, PWP1, RACGAP1, RAD18, RAD21, RAD50, RAE1, RALY, RAN, RANBP2, RANGAP1, RBBP5, RBBP7, RBM10, RBM14,
RBM15, RBM17, RBM39, RBM4, RBM45, RBMX, RCOR1, RFC2, RFC3, RFC4, RFC5, RFX1, RIF1, RING1, RIOK1, RNF2, ROCK2, RPL12, RPL13, RPL19, RPL22, RPL23A, RPL3, RPL31, RPL36,
RPL4, RPL7A, RPL8, RPLP0, RPS14, RPS18, RPS19, RPS25, RPS3, RPS6KA4, RPS6KB2, RTCB, RUVBL1, RUVBL2, S100A8, SAP130, SART1, SCYL2, SEC23B, SEC31B, SEH1L, SEPTIN7, SEPTIN9, SETX, SF3A1,
SF3A3, SF3B1, SF3B2, SF3B3, SF3B4, SFPQ, SHOC2, SHROOM3, SIN3B, SMAD3, SMARCA2, SMARCA5, SMARCAD1, SMARCB1, SMARCC1, SMARCC2, SMARCD1, SMARCE1, SMC1A, SMC2, SMC3, SMC4, SMCHD1, SMN2, SMURF1,
SND1, SNRNP200, SNRNP40, SNRNP70, SNRPB2, SNRPD3, SNUPN, SNW1, SP1, SP3, SPTAN1, SPTBN1, SQSTM1, SRP19, SRP54, SRP68, SRP72, SRRM1, SRRM2, SRSF1, SRSF11, SRSF2, SRSF3, SRSF5, SRSF6,
SRSF7, STAG1, SUGT1, SUMO2, SUPV3L1, SYMPK, SYNCRIP, TAF12, TAF9, TAOK1, TARDBP, TBL1XR1, TCP1, TERF2, TERF2IP, TFAP4, TFCP2, TFCP2L1, THOC1, THOC2, THRAP3, THYN1, TIAL1, TKTL2, TLN1,
TLX1, TMPO, TOPBP1, TOX4, TPD52L3, TRAP1, TRIM28, TRIP12, TRIP13, TRUB1, TSG101, TTF2, TTK, TUBA3E, TUBA4A, TUBB, TUBB1, TUBB3, TUBB4B, TUBG1, TUBGCP2, TUBGCP3, TUFM, TWF1, U2AF1,
U2AF2, U2SURP, UBA5, UBC, UBE2M, UBE2N, UBE2Q1, UBL4A, UBP1, UCHL5, UHRF2, UNC45A, UPF1, UPF2, USF2, USP39, USP48, VASP, VIM, VPS33B, VRK1, WAPL, WDR18, WDR33, WDR5,
WIZ, XPO6, XRCC6, XRN2, YBX3, YEATS2, YTHDC2, YY1, ZBTB7A, ZBTB7B, ZCCHC14, ZHX3, ZKSCAN7, ZNF326, ZNF335, ZNF462, ZNF638, ZZZ3
